transitional one stage B cell differentiation
Mus musculus, Gene Ontology annotations

The process in which immature B cells from the bone marrow acquire the specialized features of T1 stage B cells in the spleen. T1 stage B cells do not express either CD23 or CD21.

Identifier: GO:0002333
Synonyms: T1 stage B cell differentiation; transitional one stage B lymphocyte differentiation; transitional one stage B-cell differentiation; transitional one stage B-lymphocyte differentiation
Parent terms: is a transitional stage B cell differentiation
Aspect: biological process
Evidence codes: IMP mutant phenotype

Genes annotated directly (2):
- Abl1 (Abl proto-oncogene 1, non-receptor tyrosine kinase): acts upstream of or within, IMP (occurs in spleen) PMID:19228876
- Tnfsf13b (tumor necrosis factor (ligand) superfamily, member 13b): acts upstream of or within, IMP PMID:17581616
